Nipped-B (part 1 of 2)
Drosophila melanogaster, TFLink, small- and large-scale evidence

Targets (6615):
sgl, CG3309, CG34398, mTTF, CG31848-RA, frc, CG8516, muc, Marf1, DCTN3-p24, janA, Phb2, Ubi-p63E, E(var)3-9, CG11608, Nubpl, CG13800-RA, CG34376, AP-2sigma, Gbs-76A, Lsd-2, CG17689-RA, RpL27A, CG31710, kis,
Acadvl, sty, RpL9, CG7148, twe, CG16890, Npc2b, CG8545, tHMG1, AlstR-RB, Rpn13, CG5888, kon, mRpL10, Ccz1, pain, CG31038, Brd8, CG3165, CG14556, mute, Prx6c, cysu, rumi, anon-WO0172774.138,
RhoGAP71E, l(3)76BDm, eIF3j, CG14662, Rab8-RA, CG31720-RA, CG9636, CG12991, asl, Yif1, CG12713, kek5, bnl, CG34169, Ankle2, CG32679-RA, CG1578, Sdr, CG32685-RC, CG10576, ckn, Rcd4, CG31705, CG32306-RD, Dup99B,
CG17786, CG43191, LRR, M6, CG15356-RA, chn, CG12077-RA, CG31121, mys, Mmp1-RC, CG4238, CG4186, PLCXD, Ada2b, scny, RpL7, CG7166, CG1662, CG10151, esn, COX7C, BcDNA.GH02439, ss, CG11964, Rpn10,
CG12123, NSD, CG10260-RB, homer-RB, PolH, VhaSFD, Past1, CG9855, emp, CG32264-RF, Pex1, Ppox, CG5180, CG32104-RB, AGO1, Usp2, CG3308, Atg2, D12, CG7789, CG15247-RA, Hip1, PolE1, Gdi, CG14929-RA,
sima, CG17982, CG14990, RpL35A, tos, corn, gukh, Lerp, zip, dgt6, Ptp52F, Cul3, Vps37B, Trc8, GatA, Ns3, Gasp, pug, aru, CG9921, CG5555, GstE3, mRpL22, MBD-like, Tes,
ZnT63C, Best1, CG3770, CG10283, CG9114, sub, Eno, Phf7, eIF5B-RB, Ipk2, CG18507, CG42526, tsl, Liprin-beta, HDAC4, PPP4R2r, CG5853, nes, lncRNA:CR44335, exex, CG7675, Rpp14a, Hus1-like, shrb, dikar,
Fs(2)Ket, CG5478, Toll-7, ClC-b, Atg16, Mpcp2, Chc, CG33232-RA, CG32576, CG14562, CG2790, hiw, CG32452, jp, SKIP, tin, toc-RF, CG10283-RB, kuk, CG6785, CG42245-RA, Cul4, CG4572, gzl, bol,
Marf, Kal1, CG13623, bai, SNRPG, tay, CG13398, arm, blw, RpL13, Egfrap, Vps52, GstD3, Tsc1, Dhc36C, pre-mod(mdg4)-G, CG14777, rl, Inx2, Nph, PGRP-LF, otp, CG14608-RC, Sulf1, Cad99C,
CG17224, Spn42Da, sob, sktl, CG30460-RB, fiz, CG34159, CG8003, Gfat2, CG12054, sstn, CG46304, CG32091, Rpt2, Spc105R, pre-mod(mdg4)-L, Tsp86D, capu, Ttc7, AsnRS-m, Yip1d1, CG17159, tnc-RA, Nipsnap, HIP-R,
SelR, CG9674, CG12379, MED20, CG15117-RC, Dyrk2, Fitm, dnr1, CG9356, CG13366-RB, CG4199, Rab30, CG11145-RA, TfIIS, chk, Dsp1, lncRNA:CR32368, CG17124, Npc1a, CG6118, CG6144, wb, mlt, Taf1, Sf3b3,
RpL36A, Eaf, Atox1, path, CG9331, mei-P22, sowah, Cyt-b5, CG31626-RB, CG30089, strat, CG11560, adp, Vps13D, Argp, ChLD3, rst, CkIalpha, CG8320, PIG-O, SF2, Tfb1, CG34371-RA, mxt, NFAT,
polo, rpk-RA, QIL1, CG9427, msn, kuk-RB, Hsc70-5, Os-C, cactin, CG10353-RD, CG31751, Pep, SMSr, ATPsynO, Xpac, spen, CG6891, Dmel\CG12688, CG13001, Hrb27C, Tim17b1, ATPCL, CG42663-RB, ed-RA, icln,
mRpL37, rho-7, salm, CG42331, CG4942, tal-1A, Fam92, Ehbp1, CG34054-RA, mtgo, Thor, CG10405, SdhA, kug, CG14629, CG13392, Gen, Taldo, Utx, mEFTu1, abs, cwo, Sap130, CG8353, CanB2,
bc10, mAcon1, Srp9, twr, CG14047-RF, MESR6, lmgA, Atg13, kkv, CG15460-RB, Gnpat, His3.3A, CG1233, Nrt, Pex23, eIF2beta, Uck, CG14755-RA, mia, COX7AL2, Ldh, jagn, Bicra, CG4282, LanA,
Taf9, c12.1, CG11200, inc, flfl, DCP1, Psa-RA, CG8642, SRPK-RB, nesd, CG16758-RE, CG1792, Dlc90F, dsd, Psf1, vap, katanin-60-RA, CG5653, Lrrk, mRpS16, fs(1)h, qkr54B, U2A, RpL24, Kr-h1,
NC2alpha-RA, SPARC, CG11071-RA, MED16, Ncc69, IM18, CG11414, Ssb-c31a, bsf, CG10026, PolG2, Cadps, CheA56a, fw, Lac, skd, TrpRS, CG12078, CG1965, ihog, CG42693, CG13887, CycC, CG1116, Tif-IA,
en, smo, Actn, CG11970, CG10347, trh, PKD, CG13295, bip1, CG33155, PolrMT, ECSIT, E(z), CG13970, Cct5-RB, Atpalpha, Cp110-RC, mRpL55, sti, MFS14, Pur-alpha, CG8066, ZnT49B, Cht2, Kif3C,
CG9839, Adgf-A2, mri, sqz, CG15828-RB, DnaJ-60, fs(1)Yb, CG11537, NC2alpha, Set, Sam-S, cal1, boi-RD, CG30279, Moca-cyp, CG7906, ND-30, haf, Argk2, Sox100B, CG13117, ecd, wdb, RpL37-1, CG34317-RA,
mirr, dare, Adsl, rg, cn, Vha26, CycD, CG13810-RA, Pdk, CG30156, CG3984, CenG1A, CG15387-RA, CG30379, Ir85a-RA, mms4, eIF4E1, Duba, dos, CG44286, mus304, CG13484, Cpr62Ba-RB, Coop, Synj,
CG9664, ppk5, CG17734, CG14710, mub, Cont, MED4, CG8026, heix, GstD1, CG14252, ida-RA, form3, Prp38, BtbVII, CG14968, msk, Prp19, cic, Arf6, CG31800, eIF2Bbeta, CG33523, caup, CG10948-RB,
dco, CG7881, Gp150-RC, CG15535, ebd2, CG2694, tlk-RC, eIF4B, slmb, Sps2, GstE13, Bacc, CG30427-RC, CG2202, CG7231, smid, CG3552, bcd, CG14154-RB, Spec2, CG4267, Ten-m, MED24, CG13151, caz,
CG33679, Max, BcDNA, spz3, 14-3-3epsilon, CG6843, CG30466-RA, EMC2A, mRpL50, nmo, CG2004, und, CG1850, cnn, Meltrin, tacc-RE, CG1271, elm, TRAM, MED6, myd, Spf30, CG7536, RpLP0-like, CG13887-RB,
nw, CG14656-RA, CG12128, Polr2M, CG5828, vtd-RA, Dci, Cyt-c-p, CG15208, Rrp4-RA, Cda4, Cks30A, CG3500, Hrs, CG15891-RA, EndoGI, cbt, Kdsr, CG6470, CG15465, CG2225, HPS4, CG17002, ed, CG6547-RA,
CG1416, Rpp30, CaMKII, CG5569, Pgant3, Appl, Myo61F, Cip4, Nmt, RpL32, RpS14a, CG8172, pcs, Eato, MP1, Chd3, Su(var)2-HP2, Sas-4, CG30427, Son, CG3748, disco-r, CG11935, out, atms,
CG2116, lbm, bocks, Nbr, hts, CG9328, Cip4-RB, NKAIN, ND-SGDH, CG12772-RA, aqz, mib1, 1, unc-13-RB, Rab1, scf, cos, CycH, mamo, CG6254, Glut1, skpB-RA, spg, comm, lama,
CG1636, eyg, CG6845, ACC, casp, bug, RpS4, C15, CG31928, Osbp, eRF1, lark, CG42361, CG13894, Ada, Dpm3, HGTX, mia-RB, exo84-RA, Cse1, Tusp, Taf6, mRpL43, REPTOR, CG14194,
AMPdeam, sens-2, mtm, E(spl)malpha-BFM, AQP, sw, ytr, RpS5a, CG33995, IntS12, Vml, Rtf1, jvl, TM4SF, Nelf-A, ctrip, Poxm, Fancd2, Ttc19, Lpin, cv-2, Sply, tey, CG1632, Bgb,
pbl, CG11562, Gld, ash2, M7BP, ATPsynC, CG18476, for, CG6878, CG2852, bip2-RA, CG8032, CG4115, CG11906, CG33138-RA, phyl, CG42353, Rs1, stl, PAN2, Nup35, EMC5, Vrp1, CG8939, CG8195,
Fer1HCH-RB, glu, srw, Pi3K92E, wcy, Esyt2, SkpA, Tsen15, CG9257, CG6689, CG18011, Dfd, Vamp7, Tbcc, ps, knrl, CG2641, Abp1, CG32717-RA, Gnptab, Ube3a, CG14967-RA, CG12341, CG15923, eIF5B,
Kdm2, mRpL27, E(spl)mbeta-HLH, CG14005, fd102C, ssp3, muskelin, rswl, puf, 14-3-3zeta, CG7564, eIF2alpha, MED7, CG12214-RB, slim, CG14481, gsb, RpS11, CG14232, Vps2, CG4565, ScsbetaA, Pms2, Hmbs, Cat,
CG43190, tef, Pfrx-RA, Pask, Mkp3, uzip, Unr, CG5134, Megf8, CG43736, Vps4, Pus1, l(1)G0004, ATP8B, sel, CG4294, CTCF, EndoB, CG12093, CG7341, mthl15, CG17127-RA, Flad1, vsg, kirre-RA,
CG15601, CG30015, Gef26-RC, CG3045, CG6316, CG8243, CG9416, Best2, Eb1, CG12024, scramb1, CG18170, mthl8, CG18641, CG13339-RA, CG33144, dl, mxc, wda, mRpL34, CG31287, Larp4B, oxt, CG10057, CG42286-RA,
CG4896, CG6674, mRpS31, CG16936-RA, His3.3B, cup, Atg14, 0670, CSN4, Pka-C3, ND-B8, cyc, Gli, Prosalpha3, Rme-8, Mef2, RfC3, Sec20, PNPase, CG15012, CG12863-RA, CG14414, Pect, arr, Ppcs,
ACXD, CG3355, CG7737, Dlip3, Polr2D, serp, ebi, Cyp4ae1, CG15160, CG42671, Skp2, CG1575, l(1)G0320, CAHbeta, sd, CG31974, Det, CG7296, Nup43, CG5880, NdufV3, obe, ced-6, CG7950, CG32133-RA,
cni, Tap42, disco, GV1, COX4L, CG14478, Rab18, CSN6, Mocs2B, CG14830, CG43737, CG8112, Mp, CG30001, CG10874-RB, bbc-RB, CG12608, htt, CG7379, fwe, CG8671, ppk, Rpt4, CG33932, Spase12,
CG17264, CG10527, crc, Gcn5, CG11811, Vha36-1, spag, CG11498, ND-B14.5A, Saf6, RyR, CG33170-RA, CG17167, CG46491, SelG, CG7173, net, CG8446, CG44088, dpr1, tx, Papss-RD, tea, CLS, Cdk7,
Ltn1, CG3226, Pgant6, Karybeta3, CG7702, Gagr, Nna1, enok, htl, Cpsf5, ome, Galphas, CG34242-RA, zld, TfIIB, CG32372-RA, Vrp1-RE, CG6791, alpha-Man-Ib, CG32161, CG15362, l(3)L1231, CG13004, Mmp1-RD, glob1,
CG15922, CkIIbeta, TfIIA-L, CG15097, e(y)2b, Neos, Timp, CG34250, Rbm13, AP-1gamma, CG17754-RA, RabX6, Caf1-180, sip3, nonC, Nuf2, Grasp65, CG14721, CG31808-RC, KP78a, pippin, Letm1, pre-mod(mdg4)-N, Agps, Prps,
Naa15-16, RpL21, ATPsynCF6, pgant10, apt-RB, gro, zfh2, CG12499, Mi-2, pnt, Mlh1, CG15544, mRpS35, ND-ASHI, Larp7, Nf-YB, alph, CG14671, Mco4, Ent1, eIF2Bdelta, Nt5c, Lnpk, Had1, Gclc,
Nab2, eff, CG13771, BcDNA.GH04637, ash1, Alk, CG16953, Fdx2, ND-MWFE, CG15387, CG2186, CG8526, Sema5c, timeout, InR, Su(var)205, CG14480, rt, CG4991, Adgf-A, FASN1, Polr2F, rols, CG5731, IFT43,
CG13185, nod, pho, Ac78C, RpL3, Tpt, Itpr, MED25, Paics, CG6287, Spc105R-RA, CG13921, Dok, tyn, Hakai, CG14074, Rnp4F, CG10470, btn-RA, CG10804, mnd, CG12017, Frq2, l(3)82Fd-RB, CG11658,
CG34117, CG7914, p47, Cyp301a1, Tsr1, CG30051-RC, scrib, cib, Mur11Da, Src64B, CG43658, bcn92, atl, CG42245, Hmu, CG7896, Lsm10-RA, CG34346-RD, Crk, Rrp40, Jhbp1, CG13085, Scr, CstF64, kune,
CG1316, Khc, RpL10Ab, Mtap, Spt20, Top3beta, rdx, sea, flw, CG10232, Df31, CG11353, LTV1, Septin1, Or67b, Rac1, Psa, CG10962, CG13197, CG45101, ps-RK, grnd, Iru, CysRS, CG17343,
RpL41, CG33474-RA, CG34313, eIF3c, Nup153, CG10431, CG7728, CG11267, br, Gs1, sbm, Atac3, CG32377-RA, D19A, Egfr, vimar, sra, Nse4, PEK, jbug, p38a, tfc, CG9304, CG2701, dac,
Rph, Exd2, CG34033, Rpn1, kermit, CG1571, Idh, CG5191, bif, drl, CG33960-RB, THADA, LpR2, CG12159, Nurf-38, CG15356, Vha100-1, Rala, Ntf-2, RpL4, Prosbeta5, Pfas, CG5946, CG1998, Sec61gamma,
HDAC6, CG8788, CG42709, CG31064, Cdk4, CG11069, CG11983, Glycogenin-RB, CG7222, pim, CG2017, Afg3l2, Dark, sicily, Lrt, CG14561, CG14817, CG17855, N, wech, Tmem214, fzr, CG33181, aurB, sev,
so, Fak, rn, ND-19, Ip259, sl, CG9799, Fili, sax, CG5004, CG13766, CLIP-190, CG11095, CG42240-RA, CG13088-RA, CG14253, CG6707, srl, sgg, Mvl, Dso1, ema, pb, Ars2, pr,
nord, mkg-p, sli, ND-20, Spn-RA, CG15375, sky, ERp60, EMC6, betaTub56D, Rab21-RC, CG7656, Synd, CG17562, CG14036, CG5886, CG13377, Gmap, CG33977-RA, CG17612, Brd, Ndc80, bru-2-RE, Caf1-55, tal-2A,
angel, CG6847, Slmap, Su(z)12, ari-1, cype, Cyp9c1, Dbp80, Tsp42Ee, OdsH, CG5112, CG43078, D19B, CG12581, mRpS18C, Hsdl2, kto, CG1951, CG14304, CG8185, CG18343, RhoGAP18B, CG5535, CG10508-RG, CG7460,
mamo-RC, kairos, CG5704, sprt, CDase, Sec10, UbcE2H, Upf1, Abcd3, fra-RA, CG8170, GNBP3, mEFTs, eIF3f1, Abl, Der-1, AP-2mu, CG6574, CG17490, BcDNA.GH06193, mh, 18w, BOD1, Pten, uncNacbeta,
MED8, CG17839, CG17681, Cnb, CG10254, MESK2, Taf13, mth, plum, RpS18, CG3625, Dhx15, MED9, tacc, lqfR, ATP6AP2, CG15460-RC, RpS14b, Ifrd1, olf186-M, rdo-RA, CG11180-RA, CG18731-RA, Rho1, CG32767,
CenB1A, ND-B14.7, alpha-Catr, Exo84, Sgf11, Rrp42, RpS9, GATAd, Lamtor5, CG41099, Fibp, Sk2, CG10348, CG12935, CG6329, Gadd45, Sf3b1, Tsen34, CG7326, CG10274, escl, Sodh2, CG17612-RA, CG1572, Galphao,
CG30387-RG, Daxx, CstF50, bbc, CG14883, BcDNA.LD34475, Dcps, Nup214, CG14143, CG42748, PolE4, RpL19, CG42260, pwn-RA, ergic53, SerT, CadN, CG14646-RA, PolD1, CG11178, aPKC, WASp, SPoCk-RC, CG32920, Ts,
Hsp67Bc, MrgBP, Unc-115a, CG33969, lgs, Hydr2, CG2807, GstZ1, Spn43Aa, Pomp, RpL8, CG5758, AdipoR, CG11779, alph-RE, enc, Maf1, CG4911, Sting, CG13599, CG1275, Gpdh3, CG9815, alphaSnap, Bap60,
mop, tex, ClC-c, Rab23, az2, CG14053, BBIP1, frm, CG13775-RA, CG8281, ph-p, CG11537-RA, Orc4, lbe, CG6482, CG13220, pzg, Brf, alpha4GT1, plx, mfas-RG, CG15747, CG14752, mRF1, CG10444,
spt4, CG8389, Vps11, pds5, whd, HemK2, tara, Hsc70-4, Unc-76, twz, Dh44-R2, spirit, MnM, esg, RpS15Ab, CD98hc, roq, UQCR-6.4, CG31140-RC, ems, hob, RpL23, modSP, Act42A, CG1671,
eIF3e, reb, CG9135, CG31075, Snp, c11.1, ana2, CG6005, Tusp-RC, aralar1, Tango14, Rbfox1, mip130, CG8176, Polr1E, rau, AGBE-RA, CG2126, stc, CG11839, CG10803, CG7029, dod, tank, Lhr,
Rab26, eIF5, RhoGAP100F, robo-RB, Fim, Klp67A, ida, Eb1-RF, CG15404, CG5854, CG14796-RA, mspo, CG2993, CG32638, CG12099, Zcchc7, hrg, Npl4, Etfb, Cks85A, CG7879, Fili-RC, pre-mod(mdg4)-J, Pez-RA, shtd,
CG34200, wdn, Su(var)2-10-RI, CG1146, tld, CG43861, brun, CG32626-RD, chm, CG3364, CG33217, RhoGEF2-RD, tal-3A, Tpi, CG10383, pre-mod(mdg4)-T, boi, CG4496, Tcs3, MED19, CG33792, RhoGEF4, RASSF8, RhoGEF64C, Spn88Ea,
CG31381, Rab4, gh06087, Pp2A-29B, par-6, Bdbt, Spn77Ba, CG10431-RA, IRSp53, CG6330, Sirt1, CG42361-RA, CG13326, SdhBL, CG9084, kel, RpS2, l(2)k01209, CG34398-RA, CG42258, Gabat, CG31140, Nprl3, dmt, Trissin,
nebu, CG42488, CG6700, CG17494-RB, Nup98-96, koi, CG8097, Bcat, crb, CG6761, brat, Boh2, ETHR, pigeon, CG14408, Egm, GCS2alpha, Pvr, Grp170, CG11279-RA, CG42535-RA, dpy, CG10467-RA, CG13023, Irbp,
opm, Mio-RE, CG12929-RA, CG7707, lolal, su(f), g, ncm, onecut, ato, lwr, CG34339-RB, CG15083, ATP7, egr, fz2, Crtc, CG11882, CG13955, swm, mtsh, Rab27, Act5C, sas, gry-RB,
Hmgcr, CG8149, CG7149, Tbp, CG10931, CG8043, san, CG3511, fliI, CG17364, Dd, Sp1, eEF1gamma, Alh, vig2, CG32280, GlcAT-P, CG2224, Treh, Fim-RC, CG4935, GAPsec, RapGAP1, Nrg, Mybbp1A,
Oat, Hayan, Arpc2, CG33725, p190, CG16956, CG4049, ATPsyndelta, lute, Pcd, CG16718-RB, twin, Sap-r, CG10631, Syt4, Irc, CG10914, Sry-beta, RpS30, MED31, Octbeta2R, PhKgamma-RA, DnaJ-1, CG5664, Raf,
cdi-RA, Kebab, bsk, CG11125, Tsen54, CG30394, Arfrp1, CG4829, SppL, Sox100B-RA, CG7071, E(spl)m3-HLH, TM9SF3, CG43980, CG4612, P5cr, Prosbeta5R2, CG14200-RA, Ufd1, Prosbeta1, Cmpk, CG32115, AlaRS-m, Dolk, Bka,
ATPsyngamma, CG9067, if, rdgB, CG12268, Agpat4, bbg-RC, CG11037, Cpr50Cb, CG7523, CG33017, Vha16-1, CG3618, Efr, CG16952, CG32782-RC, l(3)80Fj, CG32549-RA, CG31220-RA, Snx3, GlcAT-S, l(3)87Df, TM9SF4, CG34359-RC, GC1,
CG12128-RA, exd, CG33298, beg, CG10646, Orai, AspRS-m, AstA-R1, TAF1B, Parg, Dhdds, mad2, geko, Psf3, CG46306, vri, CG17187, Vps39, l(3)80Fg, Tim10, ND-39, CG15111, RpS3, CycT, Prosbeta2R2,
regucalcin-RD, Trf2, Bet1, nuf-RB, Vps33B, Mlc-c, ZnT77C, RpL14, su(w[a]), elfless, Cyp6a22, Bbd, CG42372-RA, Hph, eas, CG12091, CG46303, CCT3, Pde11, CG4080, CG13806, cpb, loh, Creld, mtTFB1,
CG13087-RA, Nup93-2, CG4210, Sry-delta, CG7889, CG10338, ap, IntS14, osp, lace, CG4101, CG9747, kn, Sec15, CIAPIN1, CG11638, Fcp1, Ote, Atg9, Lnk, CG14207, CG45544, Neurl4, ubl, Mad,
Np, Mov10, CG34345, CG12848, GstO1, CHES-1-like, psq, Ant2, snama, mora, AdamTS-A, CG10731-RA, CG34353, Gdh, CG32832, Ublcp1, Tsp74F, Ccdc56, CG10516, CG8478, Root, E(spl)m7-HLH, AGBE, CG10445, Fer2LCH,
lok, CG3702, ORF1, nxf2, CG8004, Rbpn-5, Tango11, CG42336, Rgk1, Pif1, CG45092, CBP, homer, cv-d, CG16758, Odj, CG44249, tws, CG10324, Doc2, rod, SCCRO3, CG6654, ck, HmgD,
rush, Nup133, Trxr1, CG4286, krz, DppIII, px-RC, CG9406, Mbs, CG7963, Ptp99A, trbd, CG32176, l(2)gl, Pka-C1, CG3368, Mcr, CtsB, dm1, CG18259, Hsc70-3, Cdc27, Graf, RhoGAP19D, Jupiter,
Faf2, Bsg, Nedd8, CG31381-RA, htk, dwg, Ggamma1, Chi, CG31869, Frl, Rfk, byn, gcm, Tsf2, JMJD6, CG6443, CG6685, CG6236, CG46339, Rab8, zuc, Dg, MFS16, CG32645, Cka,
milt, Setd3, mrt, Pex11, l(2)34Fd, Ssrp, Anp, CG11872-RA, scat, Atf3, RecQ4, gft-RB, GstT4, Taf3, Saysd1, Edc3, Rel, bs, Pglym78, CG30377, Pcf11, CG6805, meigo, CG16974-RA, Cnot4,
Csp, Ptp61F, Cftr, Adh, CG8834, dup, CG6178, Hipk, CG34208, smal, Ptip, dnt, Cp110, ttv, CG3402, CG14339, B4, CG16972, Nadk1a, Polr1B, Taf8, CCS-RB, CG33691-RB, mRpL2, Hr39,
gudu, Syt14, CG8064, RpL12, GatB, GstS1, Axud1, CG15658-RA, Sc2, CG34288, CG33493, Adf1, wapl, Su(P), Brca2, CG7133, mRpL13, Pp4-19C, Lpt, RpS23, CG42507, sick, CG7484, CG12236, Tango10,
CG17271, foxo, Hsp27, CtBP, Ulp1, CG6299, l(2)05714, nero, Usp12-46, AlkB, Corin, mio, Plp, PIG-N, Tsp26A, CycA, NitFhit, mRpL14, dmGlut, fra, corto, BHD, Rab5, Dtg, CheB42c-RA,
Ank2, Prosalpha5, Eglp4, CG10702, orion, Atg4b, Rae1, CG10859, CG12863, px, qsm, CG15365, CG4860, ds, CG2059, m-cup, eag, Srp54k, jumu, tj, Art8, CG10019, CG15335-RB, Inos, CG12104,
yki, CG2076, CG12896, fuz, crol, Rca1, yem, cpa, RpLP2, Vps60, CG8446-RE, GramD1B, Frq, mura-RC, CG42372, Mnt, ITP, CG4856, pHCl-1, bonsai, CG15930, CG15432, Uba1, Cdc6, cl,
CG14641, Gyg, AIMP2, Grip71, Golgin97, lectin-46Cb, noc, dj-1beta, Hnf4, CG10660, ksh, Ir-RC, Rbp1, CG5674, NUCB1, put, Panx, Gp93, Jra, AnxB9, Sur, CG13585, Rab2, Pfdn5, ox,
CG3223, nudE, lola, RabX1, CG8547, Smg5, Cdc50, dor, CG5276, Lsm10, AcCoAS, CG10321, CG14864, Fit1, CG4592, CG12213, MFS10, CG42381, ave, Idh3b, mfas-RK, CG31937, l(2)k10201, PP2C, Mob2,
bur, CG14995-RC, Gsc, larp, CG14143-RA, Tsp, Hexim, CG9743, CG13654, mav, CG12560, CG5822, qkr58E-1, Gos28, Ciz1, Sec13, Hsp70Ba, CG14450-RA, Gfat1, CG30346, Syx13, CG15861, drongo-RE, CG40191-RB, pyr,
CG32473-RC, CG10343, CG31495, CG7101, CG8360, CG4278, Ras85D, D, mRpL18, CG42747, spn-B, nemy, Tim8, Mst36Fa, AMPKalpha, CG11034, Gbp1, asp, sesB, CG3823, brm, Vav, CG42613, Tg, Polr3C,
mei-W68, Zif, CG14207-RA, Serinc, Jwa, CG44006, CHES-1-like-RB, CG6195, tra, pk, BRWD3, CG15628, Khc-73, HisCl1, CG10802, CG3788, CG13850, Wnt5, CG15117, CG9737, SLIRP2, CG18067-RA, hang, CG2909, CG6055,
pnut, CG9641, f, Mical, Atg18a, CG9121, CG3919, CG7720, Sgf29, CkIIalpha-i1, emb, bdwf, CG12849, CG8093, fs(2)ltoPP43-RB, CG2921, Nup37, CtsL4, fabp, alpha-Man-Ia, Blos3, Rb97D, fs(1)K10, SP1173, CG6766,
tinc, stil, sens, Uba2, Nup50, CG32264-RE, Tao, Dscam1, RhoGAP15B, PH4alphaEFB, Top1, CG11808, CG8620, Mtpalpha, Sdhaf3, Zdhhc8, CG10355, mor, Rab39, CG32473-RB, Hacd2, Pld3, Rbf2, Arpc1, Clamp,
Rpp20, FucTA, l(1)G0469, HERC2, CG7857, CG12107, CG5217, Naxe, CG18549, ab, gammaCOP, dob, Mms19, galectin-RA, Tasp1, CG13692, TrpRS-m, WRNexo, stck, CG32066, Tnpo, Cad87A, CG42832, CG10462, PIG-M,
fal, Aduk, PRAS40, thw, Polr1D, CG2656, Pp2B-14D, CG42496, CG7739, dome, CG13982, beat-IIIc, Arl2, CG11601, CG11858, cnc, CG5364, Mettl3, car, snf, CG1142, Dhrs4, CG32069, BcDNA.GH08789, CG10948,
CG18659-RA, Vps16B, RpL15-RB, Nrx-IV, squ, mt:ATPase6, CG32316, Pp1-87B, Pi4KIIalpha-RB, Amph, STUB1, nolo, pre-mod(mdg4)-Z, btd, NijB, pinta, IP3K1-RA, Tom20, COX6B, rno, fest, Cirl, CG2889, GYC, gdl,
CG9795, alpha-Est1, CG12211, upSET, CG42813-RA, CG15082, stai-RB, AIMP3, CG3168, CG42321-RH, CG2310, EMC4, LysB, CG8323, ArfGAP1, sax-RA, CG4004, CkIIalpha-i3, SdhB, odd, CG10508, CrebB, Nak, YME1L, brn,
l(1)G0020, ND-B22, Diedel, CG42564, Surf4, jim, CG10602, gs, CG13760-RB, CycH-RA, DCTN5-p25, Usp15-31, ATPsynE, CG12880, CG14805, Cul2, CG7044, CG12765-RA, RpS27A, Zmynd10, Pex3, Mkrn1, Tnpo-SR, mtd, her,
CG6833, CG42374-RA, Tom, CheB38c, stg, CG14767-RB, CG10433, Btk, EloB, Dpm2, CG4438, CG8993, Dcp-1, CG7744, Kcmf1, usp, pasi2, aop, PCB, IFT52, sdt, Mvb12, Rnb, SF1-RA, CG42699,
jog-RB, CG42371, HUWE1, CG4820, Sod3, hth, CG6937, CG32264-RB, mRpL17, CG14762, P5cr-2, CG4914, CG34136-RA, hid, CG5131, Edem2, moi, Lkb1, l(2)k14505, Myo31DF, CG4119, CG32264, mld, CG34370, CG32573,
CG14440, Mrtf-RC, 4E-T, Pal1, Nop56, Strump, pdm3, Rrp4, Poxn, hay, Dpy-30L1, CG32425, CG14322, Cnx99A, par-1, Gip, Past1-RB, CG16711, RPA1, Dnaaf5, cold, RpS27, CG9243, Strica, MED10,
raskol, Ctr9, CG5043, PGRP-LE, Poc1, ND-ACP, PyK, CG13627, CG11905, Cpr60D, mRpL27-RA, bsd, nocte, GlyRS, BEAF-32, GstD9-RA, sdk, spn-A, RpS17, CG44838, Edem1, CG10053, Taf12, Cyt-c1, Droj2,
CG14646, Uba5, CG11771, PolA1, DNApol-epsilon, DNApol-epsilon-RA, hep, GABPI, CG11426, CG14372-RB, Syp, mRpL2-RA, bam, Mrtf, Tpst, CG11456, Ccdc114, SPoCk, Hil, CG3698, ATPsynB, CG6094, PIG-V, CG1738, Ski6, ref(2)P, CG10512,
cpo, hoe1, moody, ro, HP5-RB, SmD3, RabGGTa, ras, CG9663, Herp, CG42326, CG42587, Set8, Mct1, FeCH, vls, IP3K2, Tl, clu, dpr19, CG42674, Chrac-14, CG10508-RH, PP2A-B'-RC, GCS2beta,
Spt6, Hsp26, CG11674, Gyc76C, unc-119, CG43071-RA, eEF1delta, CG43229, Cerk, Wnk, CG7006, CG33947, Lapsyn, galla-1, Alp1, HtrA2, fru, CG7582, Srp19, CG10702-RC, RpS3A, drongo-RC, Gr5a, Sse, wun2,
Chpf, TrxT, Spt7, OstDelta, Clc, Kyat, Nup75, nmdyn-D7, p, side-IV, Rlb1, cdi, CG8950, CG5056, Ilp6, Moe, Nnk, CG43346, CG31183, Tm1, CG34386, Alp12, anchor, pwn, CG43367,
Pdss2, geminin, CG8314, Zip71B, mRpL9, pen-2, Pde1c, E(spl)m8-HLH, Lint-1, pall, mRpL52, fog, Akr1B, Eip63F-1, CG14657, CG9667, CG34305, mei-S332, CG31149-RA, Rab21, Vha68-1, FER, Secp43, mdcds_23070, Argk1,
CG43850, Mpp6, Srg3, beta-PheRS, Naglu, Dis3l2, CG4831, ebd1, Sesn, CG15822, CG31998, CG9945, mt:ND3, CG42354, CG3587, CG11885, KdelR, CycG, CG34022-RA, Chro, ocm, CG3815, CG3803, drn, thoc7,
CG31033-RB, RnrS, CG18135-RD, Vsx2, alpha-Spec, stmA, CG8810, Vps8, kat80, GMF, mbf1, Patsas, Pgk, shv, CG8036, sol, Cipc, dop, Pkc98E, Smyd5, anne, EloA, CG15892, CG3085, twi,
CG17207, Jhe2, gw, Rbcn-3B, Tbc1d8-9, Reg-5, CG16956-RA, DNAlig3, Gycbeta100B, TfIIA-S, Archease, CG8578, Tnks, retinin, Pi3K68D, Hsp22, CG6418, svr, CG7730, a, bbg, Rpn2, Fmr1, CG14545, Chsy,
Vps20, rost, Fkbp39, RpL27, mxc-RA, RpL22, CG17385, CG4424, Eps-15, Pgi, Ddc, CG42327, inaE, CG7600, schlank, sca, CheB93b-RA, sns-RA, CG33647, CG17075, Sur-8, Rfx-RA, Pde9, CG13887-RC, CG17734-RB,
Arc42, caps, rdo, Girdin, CG1299, Stt3A, salr, CG5567, Pym, CG7139, Pdp1, CG4627, bun, Atet, dbr, mmy, Mic26-27, CG3808, Rac2, CG9896, Uev1A, cuff, CG3420, mRpL33, CG13192,
MED27, wb-RB, CG4230, CG10517, Sry-alpha, CG11257-RA, Prp16, Ppt2, barc, plu, knk, mbc-RA, PolZ2, CG5989, Samuel, CG43192, ana, jub, nord-RA, ph-d-RB, CG15561, Tspo, Ir85a, mol, CG4975,
CG18731, Art1, E(spl)m2-BFM, CG12204, Shc, fs(2)ltoPP43, CG1620, RhoGAP15B-RB, gry, CG34133, Cyp6a20, mIF2, Pop4, Aldh, scyl, waw, Rpi, rin, CG42238-RA, CG13101, CG8726, Rsbp15, CG14693, Prx5, CG10839,
CG45263, CG3776, CG11838-RB, Plc21C, Tret1-1, SecS, RpS10b, Alg2, scro, L2HGDH, CG7369, CG42741, CG18213-RB, cert, Oseg4, casp-RB, Pcyt1, Nin, mtSSB, l(3)05822, mu2, krimp, CG12769, CG6398, B-H1,
pre-mod(mdg4)-AA, CG30484-RA, CG14864-RA, IFT20, Sec24AB, ens-RA, CG8569, grp, ND-MLRQ, DCTN6-p27, Fatp3, p24-1, SRPK-RA, Phk-3, CG1360, trsn, cpx, CG4374, CG10418, cdm, Dph4, CG5080, CG8010, CG31493, Miga,
CG12299, stau, capt, Sirt4, Tim23, Adck1, sr, Hers, CalpB, CG31063, CG14182, BcDNA.GH08385, retm, Glyp, Ccs, RpS15Aa, E3, ND-49, BcDNA.GH07466, CG12316, CG31955, lectin-22C, side-V, Aef1, Gk2,
CG14527-RA, JIL-1, Sox102F, CG8520, Grip84, Nipped-B, snRNP-U1-70K, RpS16, CG8001, CG14767, Eip93F, Vha44, pasi1, Uch-L5, CG34457, nxf4, Ae2, peb, CG34192-RA, Rip11, NtR-RA, Gycalpha99B, pav, CG5199, CG5275,
Tango9, Ptpa-RA, ND-B14, Gbeta13F, CG5707, shi, GlcAT-I, CG2685, Cad86C, CG12702, kibra, SH3PX1, Brd7-9, sdt-RB, kst, CG34310, toy, Pisd, fz, Sf3b6, sals, Osi14, stan, puc, Ctps,
tsh, woc, LSm7, Kmn2, chb, CG18048, Nlp, CG9902, Sumo, da, mthl1, Pepck, Qsox2, CG6565, Vps53, CG31522-RD, Eip78C, Hem, Bet3, oaf, CG3662, fl(2)d, cnk, CG1371, rhea,
Smn, Cam, Glyat, mthl2, mRpL3, crp, RIOK2, CG31224, bbx, Atg5, Lim1, AnxB11, CG42497, sog, Lcp2, PRL-1, CG3902, CG11723, CG6230, CG17233, ey, CG32856, PIG-Z, CG9265, Vha16-5,
CG33199, hebe, Rm62, fray, CG1910, caly, Wnt4, syndapin, asrij, CG34126, Polr1H, Orc3, CG11870-RC, CG5916, magu, Pvf3, tou, Ptr, Fum1, primo-1, l(2)05714-RB, CG33062, CG44325, TepIV-RA, CG2931,
CG14072, Fancm, mew, Srrm1, mia-RA, velo, Nca, CG11560-RA, Jheh1, CSN5, CalpA, CG6607, Fim-RD, ver, ND-AGGG, CG32409, ATPsynD, Aatf, kcc, crm, Hmgs, CG42326-RD, gbb, mats, Drat,
RpS12, CG42388-RF, TP53INP, sta, Jarid2, Pabp2, Galt, CG14200, CG4882, CG13667, Jon65Ai, msl-1, Kul, CG44242, cenB1A-RB, CG34299, tbrd-3, PQBP1, Mcm5, Mks1, Gclm, dally, CG8089, Paip2, Cdep,
CG9775, CHKov1, BBS1-RA, Men, CG11779-RB, CG16986, Sap30, Ask1, flz, CG43163, mrj, armi, regucalcin, Plekhm1, Tgi, Lam, CG14406, blow-RA, Sclp, hrm, CG8187, Pof, CG31676, CG34001, CG18135-RA,
CG3655, SCAR, CG32104, Madm, Act57B, CG12112, CG14450, Stim, CG13667-RB, Phs, Acsl-RA, vir-1, vari-RB, Patj, CG15247, CG40045, ApepP, tio, unc-4, Debcl, G9a, thoc5, CG2765, Miro, CG10512-RA,
CG46312, CG13671, otk, tsr, Rab6, by, Vps36, Snapin, CG31789, CG4297, CG1622, CG32147, rib, MED26, CG32982, daw, Pgant5, rnh1, Ptp4E, CG16888, CG34193, dap, CG2698, CG43886, eRF3,
Atg8a, E23, dp22, rictor, O-fut2, Rab10, sced, scra, NdufA3, CG6994, del, CCT2, CG9302, kek1, VhaAC45, xit, Arl5, Cisd2, z, CG31122, puml, drk, Fgop2, Ilk, Syx6,
Scgbeta, 5PtaseI, CG4042, unc-13-RC, CG32365, CG31612, CG8841, pkaap, His4:CG31611, CG17337-RA, Mst36Fa-RA, Sod1, CG42512, pxb, bic, Spn77Bb, Sirt2, CG43783, Rpt5, CG11403, itpl2, CG16804, CG3037, Dab, trr,
aos, dp-RC, Tdrd3, CG32579, Stam, Swip-1, Kank, wfs1, mam, CG6511, Dmel\CG30456, CG9360, sle, Rbp2-RB, CG13123, Trp1-RB, slbo, Lcp9, CG30096, CG14982, BcDNA.GH05582, CG34290, nahoda-RB, Nup358, Ttd14,
CG3829, ABCB7-RA, qm, Tmem18, CG1607, hfw, CG14411, Sos, CG9003, Rbsn-5, Cpr62Ba, CG3091, CG14965, Lcp3, Kap-alpha3, IntS2, Ubc10, CG17127, gpp, nej, Mal-A5, RnpS1, CG3589, CG5196, EDTP,
oc, CG13625, betaGlu, dy, CG11145, Dlish, CG6333, ogre, Cpsf160, smg, Myd88, CG9171, PDCD-5, Pbp95, Sara, CG13810, RpLP0, Psn, Ilp8, CG33558-RA, RpS29, trio-RE, Mcm10, CG13970-RA, CG3529,
jdp, CG7477, akirin, CG12617-RA, CG43066, RpL26, fd96Cb, MYPT-75D, Exn, CG31141, Rim2, bru2, CG9030, Sfp26Ad, 3, PolA2, rgn, CG4826, CG12065, CG33228-RA, Ak6, FucT6, CG13002, Tbc1d15-17, Gr63a,
CG42502, Tak1, Ptpmeg, CG45085, wmd, CG13698, Gcn2, Vps13, CG34126-RB, Paf-AHalpha, Lap1, fdl, CG33474, woc-RB, Pkn, Aats-gly-RB, Hs2st, CG6664, CG13917, CG2794, Acp62F, cact, ScsbetaG, Vps16A, CG34325,
CG31715, CG6912, Sema2a, Mtr4, CG33542-RA, CG3626, MEP-1, UQCR-C2, CG32512, CG43759, Hsp83, pgc, CG46311, TTLL4B, VhaM9.7-a, CG17574, CG40451-RA, Smyd4-4, AIMP1, RpL40, rho-6-RB, CG5611, CG10839-RA, RpS26, hop,
cu, Eip63E, Su(var)3-7, B52, uif, TMEM216, eIF3b, CG42536, l(3)73Ah, Mdh2, side-VII, Polr2E, CG7824, alphaTub84B, l(3)82Fd-RQ, CG9380, l(3)82Fd-RM, RNaseX25, CG2159, otk2, CG33284, CG30492-RE, Alr, Bx, CG13868,
erm, CG1695, CG10887, Etf-QO, Rpn8, Chrac-16, CG6044, Eh, CG43845, fry, Obp56i, ABCB7-RB, Agpat2, CG7518, eg, mRpL24, Akt, PQBP-1-RA, CG7791, CG17735-RB, Polr2I, Galphaq, CG17841, Fas1, Zip48C,
omd, CG15533, mnb, cg-RF, Dpck, dati, Rnf146, Tgt, wg, ewg, Sc2-RA, Sfp24F, e(r), RpL7A, MED15, RpL38, CG1103, Ank2-RH, Pgant4, Dgp-1, ath, Acat2, CG8401, Dh44, Hsf,
CG1074, CG9691, Txl, aay, CG42550-RA, Rrp6, Elp5, Oga, CG9436, brwl, ClpP, Fur1, mask, CG30020, CG13751, CG12016, dgt1, CG5026, Dpit47, CG14223, CG1418, Hr96, CaMKI, nonA, CG42788
